Relations of Homo sapiens NUMB in curated interaction databases, through Pathway Commons

NUMB interacts with AAK1 (BioGRID) [PMID 36736316]; ACE2 (BioGRID) [PMID 34709727]; AFDN (BioGRID) [PMID 34079125]; AHCY (IntAct) [PMID 28877994]; ALK (IntAct/BioGRID) [PMID 35384245]; ANAPC15 (BioGRID) [PMID 33961781]; ANLN (IntAct/BioGRID) [PMID 26496610]; AP1B1 (IntAct/BioGRID) [PMID 23211419, 33961781]; AP2A1 (IntAct/BioGRID/HPRD) [PMID 12775724, 12942088, 17203073, 23211419]; AP2A2 (IntAct/HPRD) [PMID 17203073, 23211419]; AP2B1 (IntAct/BioGRID) [PMID 23211419, 34079125, 35271311]; AP2M1 (IntAct/BioGRID) [PMID 23211419, 24189400, 26186194, 28514442, 33961781]; AP2S1 (IntAct) [PMID 23211419]; APEX1 (BioGRID) [PMID 28986522]; APP (IntAct/BioGRID/HPRD) [PMID 12011466, 21832049, 25241761, 32814053]; ARF6 (BioGRID) [PMID 34079125]; ATG12 (BioGRID) [PMID 34079125]; ATG9A (BioGRID) [PMID 34369648]; ATP6AP2 (IntAct/BioGRID) [PMID 26496610]; AURKA (BioGRID) [PMID 32989298]; AXL (BioGRID) [PMID 35022314]; B3GAT1 (BioGRID) [PMID 34079125]; BCAR1 (IntAct) [PMID 28007913]; BET1 (IntAct/BioGRID) [PMID 29568061]; BEX1 (BioGRID) [PMID 33961781].
NUMB interacts with BMI1 (IntAct) [PMID 34316702]; BMP2K (IntAct/BioGRID) [PMID 23211419, 36736316]; BTBD8 (IntAct/BioGRID) [PMID 26496610]; BTRC (IntAct/DIP) [PMID 24561623]; C10orf88 (BioGRID) [PMID 33961781]; C11orf52 (BioGRID) [PMID 34079125]; CAPZA2 (IntAct/BioGRID) [PMID 26496610]; CAV1 (BioGRID) [PMID 34079125]; CCDC6 (BioGRID) [PMID 32062451]; CCNB1 (HPRD) [PMID 12775724]; CDC42 (BioGRID) [PMID 21122105, 31871319]; CDH1 (BioGRID) [PMID 25468996]; CDK1 (HPRD) [PMID 12775724]; CFTR (IntAct) [PMID 36012204]; CLTA (BioGRID) [PMID 34079125, 35271311]; CLTB (IntAct/BioGRID) [PMID 26496610, 34079125]; CLTC (IntAct/BioGRID) [PMID 26496610]; COL10A1 (IntAct/BioGRID) [PMID 28514442]; CTDSPL (IntAct/BioGRID) [PMID 27880917]; CTNNA1 (BioGRID) [PMID 37381005]; CTNNB1 (IntAct/DIP) [PMID 24561623]; CTTN (IntAct) [PMID 28877994]; CXADR (BioGRID) [PMID 34079125]; DBN1 (IntAct/BioGRID) [PMID 26496610]; DCAF15 (BioGRID) [PMID 31452512].
NUMB interacts with DCAF7 (IntAct/BioGRID) [PMID 27173435]; DEPTOR (BioGRID) [PMID 35017646]; DIRAS3 (BioGRID) [PMID 34079125]; DNAJC5 (IntAct/BioGRID) [PMID 29997244, 33957083]; DPYSL2 (BioGRID/HPRD) [PMID 12942088]; DTX2 (BioGRID) [PMID 35198878]; DVL2 (BioGRID) [PMID 36398662]; EAF1 (BioGRID) [PMID 32296183]; EBAG9 (BioGRID) [PMID 34079125]; EGFR (IntAct/BioGRID) [PMID 16273093, 25754235, 35384245]; EGLN3 (BioGRID) [PMID 26972000]; EPB41L4A (BioGRID) [PMID 34079125]; EPHA4 (IntAct/BioGRID) [PMID 35384245]; EPHA5 (IntAct/BioGRID) [PMID 35384245]; EPHA7 (IntAct/BioGRID) [PMID 35384245]; EPHB2 (IntAct/BioGRID) [PMID 35384245]; EPN1 (HPRD) [PMID 12775724]; EPS15 (BIND/IntAct/BioGRID/HPRD) [PMID 9303539, 10953014, 23211419, 37219487]; EPS15L1 (IntAct) [PMID 23211419]; ESR1 (IntAct/BioGRID) [PMID 31527615]; ESR2 (BioGRID) [PMID 29509190]; EZR (IntAct/BioGRID) [PMID 29568061, 34079125]; FBXO7 (BioGRID) [PMID 27503909]; FGFR4 (IntAct/BioGRID) [PMID 35384245]; FLOT1 (BioGRID) [PMID 34079125].
NUMB interacts with FRS3 (IntAct/BioGRID) [PMID 25814554]; GAK (IntAct/BioGRID) [PMID 26496610]; GJA1 (BioGRID) [PMID 34079125]; GJD3 (BioGRID) [PMID 34079125]; GLI1 (BioGRID) [PMID 20818436]; GNL2 (BioGRID) [PMID 33961781]; GTSE1 (IntAct/BioGRID) [PMID 26496610]; HDAC2 (BioGRID) [PMID 30737378]; HMGXB4 (HPRD) [PMID 11922143]; HNRNPL (BioGRID) [PMID 28611215]; HRAS (BioGRID) [PMID 30442766, 30639242]; HSPA1A (BioGRID) [PMID 32687490]; HSPA1B (BioGRID) [PMID 32687490]; HSPA7 (BioGRID) [PMID 32687490]; HSPA8 (BioGRID) [PMID 33961781]; HSPD1 (IntAct/BioGRID) [PMID 30021884]; IGBP1 (IntAct/BioGRID) [PMID 26496610]; IGF1R (IntAct/BioGRID) [PMID 35384245]; IKBKE (BioGRID) [PMID 36736316]; IQGAP1 (BioGRID) [PMID 21122105]; IRS1 (IntAct/BioGRID) [PMID 25814554]; ITCH (BioGRID/HPRD) [PMID 12682059, 18628966, 20818436]; ITGB2 (HPRD) [PMID 12606711]; ITGB3 (HPRD) [PMID 12606711]; ITGB5 (HPRD) [PMID 12606711].
NUMB interacts with KBTBD7 (IntAct/BioGRID) [PMID 28514442, 33961781]; KCNK3 (IntAct) [PMID 36012204]; KIF14 (BioGRID) [PMID 31586073]; KLHL21 (BioGRID) [PMID 33961781]; KRAS (BioGRID) [PMID 30442766, 30639242, 34079125]; L1CAM (BioGRID/HPRD) [PMID 12942088]; LAMP1 (IntAct/BioGRID) [PMID 29568061, 34079125]; LAMP2 (BioGRID) [PMID 34079125]; LAMP3 (BioGRID) [PMID 34079125]; LAMTOR1 (BioGRID) [PMID 34079125]; LCK (BioGRID) [PMID 34079125]; LINC02910 (BioGRID) [PMID 33961781]; LMAN1 (BioGRID) [PMID 34079125]; LNX1 (IntAct/BioGRID/HPRD) [PMID 11782429, 14990566, 16002321, 29121065]; LNX2 (IntAct/BioGRID) [PMID 25814554, 26451611]; LYN (BioGRID) [PMID 34079125]; MAP1LC3B (BioGRID) [PMID 33545068]; MAPK8IP2 (IntAct/BioGRID) [PMID 25814554]; MAPT (IntAct) [PMID 35063084]; MARCKS (BioGRID) [PMID 34079125]; MDM2 (IntAct/DIP/BioGRID/HPRD) [PMID 12646252, 16678796, 18172499, 22337874, 23252402, 27106262 and 5 more]; MKRN2 (BioGRID) [PMID 32460013]; MLST8 (BioGRID) [PMID 35017646]; MTOR (BioGRID) [PMID 35017646]; MYCN (BioGRID) [PMID 35013218].
NUMB interacts with NAA40 (BioGRID) [PMID 33916271]; NAPA (IntAct) [PMID 28877994]; NAPG (IntAct) [PMID 28877994]; NEDD4 (BioGRID) [PMID 28437168]; NHLRC2 (BioGRID) [PMID 30397336]; NOTCH1 (BioGRID/HPRD) [PMID 8755477, 12682059, 23252402]; NRAS (BioGRID) [PMID 30442766]; NTRK3 (IntAct/BioGRID) [PMID 35384245]; NUMBL (BioGRID) [PMID 33961781]; OCLN (BioGRID) [PMID 34079125]; OCRL (IntAct) [PMID 25107275]; OLIG1 (IntAct/BioGRID) [PMID 25814554]; PALS1 (BioGRID) [PMID 32296183]; PANX1 (BioGRID) [PMID 34079125]; PARD3 (BioGRID) [PMID 34079125]; PCM1 (BioGRID) [PMID 32062451]; PDZK1IP1 (BioGRID) [PMID 32296183]; PHGDH (IntAct) [PMID 28877994]; PKD2 (BioGRID) [PMID 33961781]; PKHD1 (BioGRID) [PMID 34079125]; PLEKHA4 (BioGRID) [PMID 31091453]; PLEKHA7 (IntAct) [PMID 28877994]; PRKCA (BioGRID/HPRD) [PMID 17203073, 21122105]; PRKCB (BioGRID/HPRD) [PMID 17203073]; PRKCD (HPRD) [PMID 17203073].
NUMB interacts with PRKCE (BioGRID/HPRD) [PMID 17203073]; PRKCG (HPRD) [PMID 17203073]; PRKCH (HPRD) [PMID 17203073]; PRKCZ (IntAct/BioGRID/HPRD) [PMID 17203073]; PSENEN (BioGRID) [PMID 33961781]; PTEN (BioGRID) [PMID 28437168]; PTPRA (BioGRID) [PMID 32062451]; RAB11A (BioGRID) [PMID 34079125, 37232246]; RAB25 (BioGRID) [PMID 37232246]; RAB2A (BioGRID) [PMID 34079125]; RAB35 (BioGRID) [PMID 34079125]; RAB3B (BioGRID) [PMID 34079125]; RAB4A (BioGRID) [PMID 34079125, 37232246]; RAB5A (BioGRID) [PMID 34079125]; RAB5C (BioGRID) [PMID 34079125]; RAB9A (BioGRID) [PMID 34079125]; RAC1 (BioGRID) [PMID 31871319]; RAC2 (BioGRID) [PMID 31871319]; RAC3 (BioGRID) [PMID 31871319]; RAF1 (BioGRID) [PMID 36244648]; RALBP1 (IntAct/BioGRID/HPRD) [PMID 12775724, 23211419]; REPS1 (IntAct) [PMID 23211419]; REPS2 (HPRD) [PMID 12775724]; RET (BioGRID) [PMID 32062451]; RHOA (BioGRID) [PMID 31871319].
NUMB interacts with RHOB (BioGRID) [PMID 31871319, 34079125]; RHOC (BioGRID) [PMID 31871319]; RHOD (BioGRID) [PMID 31871319]; RHOF (BioGRID) [PMID 31871319]; RHOG (BioGRID) [PMID 31871319]; RHOH (BioGRID) [PMID 31871319]; RHOJ (BioGRID) [PMID 31871319]; RHOQ (BioGRID) [PMID 31871319]; RHOU (BioGRID) [PMID 31871319]; RHOV (BioGRID) [PMID 31871319]; RND1 (BioGRID) [PMID 31871319]; RND2 (BioGRID) [PMID 31871319]; RND3 (BioGRID) [PMID 31871319]; RNF43 (BioGRID) [PMID 34702444]; ROR1 (IntAct/BioGRID) [PMID 35384245]; ROR2 (IntAct/BioGRID) [PMID 35384245]; RPL3 (IntAct/BioGRID) [PMID 21988832]; RPN1 (IntAct) [PMID 28877994]; RPRD1B (IntAct) [PMID 28877994]; RPSA (IntAct) [PMID 28877994]; RPTOR (BioGRID) [PMID 35017646]; RRBP1 (IntAct) [PMID 28877994]; RSPRY1 (IntAct) [PMID 28877994]; RUFY1 (BioGRID) [PMID 36282215]; S100A2 (BioGRID) [PMID 33961781].
NUMB interacts with SAFB (IntAct) [PMID 28877994]; SDC4 (IntAct) [PMID 28877994]; SEC13 (IntAct) [PMID 28877994]; SEC23A (IntAct) [PMID 28877994]; SEC23B (IntAct) [PMID 28877994]; SEC24C (IntAct) [PMID 28877994]; SEH1L (IntAct) [PMID 28877994]; SEMA7A (IntAct) [PMID 28877994]; SEPHS1 (IntAct) [PMID 28877994]; SEPTIN2 (IntAct) [PMID 28877994]; SEPTIN7 (IntAct) [PMID 28877994]; SERPINH1 (IntAct) [PMID 28877994]; SET (IntAct) [PMID 28877994]; SETD1A (IntAct) [PMID 28877994]; SF1 (IntAct) [PMID 28877994]; SFN (IntAct/BioGRID) [PMID 36931259]; SFPQ (IntAct) [PMID 28877994]; SGF29 (IntAct) [PMID 28877994]; SGTA (IntAct) [PMID 28877994]; SH3GL1 (IntAct) [PMID 28877994]; SH3KBP1 (IntAct) [PMID 28877994]; SHKBP1 (IntAct) [PMID 28877994]; SHTN1 (BioGRID) [PMID 28981589]; SIAH1 (IntAct/BioGRID/HPRD) [PMID 11752454, 21988832]; SIPA1L3 (IntAct) [PMID 28877994].
NUMB interacts with SLBP (IntAct) [PMID 28877994]; SLC1A1 (BioGRID) [PMID 33961781]; SMAP2 (BioGRID) [PMID 29395067]; SMN1 (IntAct) [PMID 28877994]; SMN2 (IntAct) [PMID 28877994]; SMTN (IntAct) [PMID 28877994]; SNRNP70 (IntAct) [PMID 28877994]; SNW1 (IntAct) [PMID 28877994]; SNX9 (IntAct) [PMID 28877994]; SORBS1 (IntAct) [PMID 28877994]; SORBS2 (IntAct) [PMID 28877994]; SOX2 (BioGRID) [PMID 34732716]; SPANXN2 (BioGRID) [PMID 32296183]; SPCS1 (BioGRID) [PMID 33961781]; SPINT1 (IntAct) [PMID 28877994]; SPRYD4 (BioGRID) [PMID 33961781]; SPSB3 (BioGRID) [PMID 33961781]; SPTAN1 (IntAct) [PMID 28877994]; SPTBN1 (IntAct) [PMID 28877994]; SQSTM1 (IntAct) [PMID 28877994]; SRC (IntAct) [PMID 28877994]; SRRM2 (IntAct) [PMID 28877994]; SRRT (IntAct) [PMID 28877994]; SSR1 (IntAct) [PMID 28877994]; STAMBPL1 (IntAct/BioGRID) [PMID 28514442, 33961781].
NUMB interacts with STOML2 (IntAct) [PMID 28877994]; STON2 (IntAct) [PMID 28877994]; STX4 (BioGRID) [PMID 34079125]; STX6 (BioGRID) [PMID 34079125]; STX7 (BioGRID) [PMID 34079125]; TAGLN (IntAct) [PMID 32774160]; TERF2 (IntAct/BioGRID) [PMID 25814554]; TGOLN2 (IntAct/BioGRID) [PMID 29568061]; TMEM17 (IntAct/BioGRID) [PMID 26638075]; TP53 (IntAct/DIP/BioGRID) [PMID 18172499, 22157679, 23881403, 27106262, 28223335, 29269425 and 1 more]; TRIM67 (BioGRID) [PMID 36215168]; TRPV6 (BioGRID) [PMID 23140583]; TULP3 (IntAct/BioGRID) [PMID 28514442, 33187986, 33961781]; UBE2O (BioGRID) [PMID 36273042]; UNC5CL (IntAct/BioGRID) [PMID 28514442, 33961781]; VASP (BioGRID) [PMID 34079125]; VIM (BioGRID) [PMID 21122105]; WDR5 (BioGRID) [PMID 33022573]; XPO1 (BioGRID) [PMID 26673895]; YWHAB (IntAct/BioGRID) [PMID 35271311, 36931259]; YWHAE (IntAct/BioGRID) [PMID 35271311, 36931259]; YWHAG (IntAct/BioGRID) [PMID 35271311, 36931259]; YWHAH (IntAct/BioGRID) [PMID 36931259]; YWHAQ (IntAct/BioGRID) [PMID 36931259]; YWHAZ (IntAct/BioGRID) [PMID 35271311, 36931259].
NUMB interacts with ZCCHC10 (BioGRID) [PMID 33961781]; ZDHHC5 (IntAct) [PMID 31402609]; ZFPL1 (BioGRID) [PMID 34079125]; ZRANB1 (BioGRID) [PMID 35944360].
NUMB is in a complex with AP2A1 (CORUM) [PMID 12775724]; CCNB1 (CORUM) [PMID 12775724]; EPN1 (CORUM) [PMID 12775724]; MDM2 (CORUM) [PMID 18172499]; RALBP1 (CORUM) [PMID 12775724]; TP53 (CORUM) [PMID 18172499].